Organism: Homo sapiens
Source: Orphanet rare diseases and associated genes

Associated genes (1):
- TNFRSF11A (TNF receptor superfamily member 11a): disease-causing germline mutation(s), PMID:18606301

Disease: Osteopetrosis-hypogammaglobulinemia syndrome
Osteopetrosis-hypogammaglobulinemia syndrome is an extremely rare primary bone dysplasia with increased bone density disorder characterized by severe osteoclast-poor osteopetrosis associated with hypogammaglobulinemia. Patients typically present infantile malignant osteopetrosis (manifesting with increased bone density, bone fractures, abnormal eye movements/visual loss, nystagmus), hematologic abnormalities with bone marrow failure (e.g. anemia, hepatosplenomegaly) and immunological deficiency (manifesting as recurrent respiratory infections) associated with reduced immunoglobulin levels due to impaired peripheral B cell differentiation.
Identifier: ORPHA:178389
Parent terms: is a Osteopetrosis and related disorders; is a Immunodeficiency due to predominantly antibodies defect; is a Inherited bone marrow failure disorder with immune defect
